immunodeficiency 28
Danio rerio, Alliance of Genome Resources disease annotations

A primary immunodeficiency disease characterized by increased susceptibility to mycobacterial disease, high levels of IFNG in the plasma, and absence of cellular response to IFNG that has material basis in homozygous or compound heterozygous mutation in the IFNGR2 gene on chromosome 21q22.11.

Identifier: DOID:0111995
Synonyms: IFNGR2 deficiency; IMD28; immunodeficiency 28, mycobacteriosis; immunodeficiency 28, mycobacteriosis, autosomal recessive; Mendelian susceptibility to mycobacterial diseases due to complete IFNgammaR2 deficiency; Mendelian susceptibility to mycobacterial diseases due to complete interferon gamma receptor 2 deficiency
Parent terms: is a autosomal recessive disease; is a primary immunodeficiency disease
Evidence codes: IEA electronic annotation

Associated genes (1):
- ifngr2 (interferon gamma receptor 2): implicated via orthology, IEA based on IFNGR2 (Hsa)
